Organism: Schizosaccharomyces pombe
Source: Gene Ontology annotations
Aspect: cellular component
Evidence codes: IBA biological aspect of ancestor; IEA electronic annotation; IMP mutant phenotype

Genes annotated directly (3):
- sea2 (SEACAT complex subunit Sea2): part of, IEA
- sea3 (SEA complex subunit Sea3): part of, IMP PMID:33534698; IBA; IEA
- seh1 (GATOR2-SEACAT complex WD repeat subunit Seh1): part of, IBA

Further genes annotated to more specific terms (5):
- iml1 (GATOR1-SEACIT GTPase activating complex subunit Iml1)
- npr2 (Npr2/3 complex subunit Npr2)
- npr3 (Npr2/3 complex subunit Npr3)
- sea4 (GATOR2-SEACAT complex ubiquitin-protein ligase E3 subunit Sea4)
- sec13 (GATOR2-SEACAT complex/COPII-coated vesicle component/nuclear pore outer ring WD repeat protein Sec13)

GO term: Seh1-associated complex
A GTPase-activating protein (GAP) complex that regulates TORC1 signaling by interacting with the Rag GTPase. In S. cerevisiae the complex contains Seh1p, Sec13p, Npr2p, Npr3p, Iml1p, Mtc5p, Rtc1p, and Sea4p.
Identifier: GO:0035859
Synonyms: GATOR complex; SEA complex
Parent terms: is a protein-containing complex
Child terms with annotated genes: GATOR2 complex (5); GATOR1 complex (4)
